Organism: Homo sapiens
Source: Enrichr library Virus-Host PPI P-HIPSTer 2020
Set type: human proteins that interact, or are predicted to interact, with a virus or viral protein
Resource: http://phipster.org/

Genes (37):
ITGA4, TP53, STAT3, TRIM28, CCNB1, RAD23B, MSN, PFAS, TARS1, IGF2BP2, DPPA5, RBL2, UBC, VARS1, CD8A, SQSTM1, SUMO2, HNRNPK, GRB2, PCBP2, RB1, RBL1, UBD, SMAD3, ARHGEF4,
BRCA1, ELAVL1, LILRB1, CLTCL1, EGFR, TXN, B2M, SRC, FN1, VCAM1, SUMO1, EZR

Gene list: Human papillomavirus type 68b E7 protein (gene: E7)
